# Dysgenesis of the cerebellar vermis

Organism: Homo sapiens
Source: Human Phenotype Ontology gene annotations

Defective development of the vermis of cerebellum.

Genes with this phenotype in their diseases (8):
- CSPP1 (centrosome and spindle pole associated protein 1): Joubert syndrome with Jeune asphyxiating thoracic dystrophy (ORPHA:397715, occasional)
- INPP5E (inositol polyphosphate-5-phosphatase E): Joubert syndrome 1 (OMIM:213300)
- KIAA0586 (KIAA0586): Joubert syndrome with Jeune asphyxiating thoracic dystrophy (ORPHA:397715, occasional)
- KIAA0753 (KIAA0753): short-rib thoracic dysplasia 21 without polydactyly (OMIM:619479, 3/4)
- ODC1 (ornithine decarboxylase 1): neurodevelopmental disorder with alopecia and brain abnormalities (OMIM:619075, 1/4)
- RAC1 (Rac family small GTPase 1): intellectual developmental disorder, autosomal dominant 48 (OMIM:617751, 1/6)
- TBC1D32 (TBC1 domain family member 32): Alsahan-Harris syndrome (OMIM:621307, 1/1)
- TMEM216 (transmembrane protein 216): Joubert syndrome 2 (OMIM:608091)

Identifier: HP:0002195
Parent terms: is a Abnormal cerebellar vermis morphology
